Organism: Mus musculus
Source: MSigDB 2026.2.Mm, Reactome pathways

Members (12):
Casp3, Dffa, Dffb, H1f0, H1f1, H1f3, H1f4, H1f5, Hmgb1, Hmgb2, Kpna1, Kpnb1

Gene set: REACTOME_APOPTOSIS_INDUCED_DNA_FRAGMENTATION
Apoptosis induced DNA fragmentation
Exact source: R-MMU-140342
